regulation of cortisol biosynthetic process
Rattus norvegicus, Gene Ontology annotations

Any process that modulates the frequency, rate or extent of cortisol biosynthetic process.

Identifier: GO:2000064
Synonyms: regulation of cortisol biosynthesis; regulation of cortisol formation; regulation of cortisol synthesis
Parent terms: is a regulation of ketone biosynthetic process; is a regulation of glucocorticoid biosynthetic process; is a regulation of alcohol biosynthetic process
Regulates: regulates cortisol biosynthetic process
Child terms with annotated genes: negative regulation of cortisol biosynthetic process (4); positive regulation of cortisol biosynthetic process (1)
Aspect: biological process
Evidence codes: IEA electronic annotation; ISO sequence orthology

Genes annotated directly (2):
- Dgkq (diacylglycerol kinase, theta): involved in, ISO
- H6pd (hexose-6-phosphate dehydrogenase (glucose 1-dehydrogenase)): involved in, IEA; ISO

Further genes annotated to more specific terms (5):
- Bmp2 (bone morphogenetic protein 2)
- Bmp5 (bone morphogenetic protein 5)
- Dkk3 (dickkopf WNT signaling pathway inhibitor 3)
- Rest (RE1-silencing transcription factor)
- Wnt4 (Wnt family member 4)
